host-mediated activation of viral genome replication
Canis lupus familiaris, Gene Ontology annotations

A process in which a host organism initiates, promotes, or enhances the normal execution of viral genome replication.

Identifier: GO:0044829
Synonyms: positive regulation by host of viral genome replication
Parent terms: is a host-mediated activation of viral process; is a host-mediated perturbation of viral genome replication
Aspect: biological process
Evidence codes: IEA electronic annotation

Genes annotated directly (2):
- STOM (stomatin): involved in, IEA
- TBC1D20 (TBC1 domain family member 20): involved in, IEA
